Organism: Homo sapiens
Source: DoRothEA, low-confidence levels D and E
Confidence scale: A (highest, curated) to E (lowest, predicted from motifs or co-expression)

Confidence E, positive mode of regulation (174):
TMEM260, HYCC2, CFAP44, CRYGS, ECHDC2, SPDYA, ZNF875, THOC1, ZNF302, OGT, ZNF558, ZNF808, ZNF471, TRMT13, ZNF577, ELP1, ZNF862, GNRH1, ZFP14, EFCAB7, MBTD1, YJEFN3, ZSCAN30, GOLGA6L9, RPAP2,
PCMTD2, ZNF514, LRRC37A3, PAN2, COPS7B, TBCK, TRMT10B, JMJD7-PLA2G4B, SLC35E2B, ZNF540, PDE6C, NPIPA1, CEP43, SLC13A4, RABL2A, LUC7L3, OFD1, TAS2R5, S100PBP, SETD4, SIRT5, SLC25A27, UBN2, ZNF169, ZBED8,
PRPF39, PLGLB1, COMMD3, DPY19L2, ZNF708, AGK, FAM111A, RBM4B, ZNF248, NPHP3, RBM39, ZNF529, N4BP2L2, CBR4, GSDMB, ZNF841, RBM5, CPSF6, CEP44, OMA1, RANBP10, SPIN3, CFAP70, RSRP1, EPM2AIP1,
CIBAR1, ZNF546, BIVM, KHDC4, E2F5, PNISR, C15orf40, MTRF1, RAD52, STX16, TARDBP, ZNF737, EFHC1, ZFC3H1, ZNF586, FBXO22, CRAMP1, ZBTB26, ZNF594, ZNF431, ZNF780B, GCNA, KRABD4, UQCC1, ZNF382,
CCDC30, ZNF506, NAPEPLD, UBAP1L, OSGEPL1, TRA2A, PNN, CCDC14, ZNF528, DMTF1, ZNF793, DNASE1, TUBE1, ZNF785, ZNF605, MTERF2, UBQLNL, MSANTD2, ZNF345, ZNF692, ZNF233, PCMTD1, C2orf68, ZNF91, IFT80,
ANAPC4, ZNF527, GABPB2, PWWP2A, ZNF512, POGZ, TDRD6, LEAP2, ZNF814, BBIP1, CDK13, TRIM52, ZNF782, ZMYM1, PTGR3, ATXN3, CFAP53, ZNF404, CAPRIN2, ZFYVE16, ZDHHC21, SYNE4, ZNF891, HEMK1, ZRANB2,
ZNF518A, ZMYM6, TIA1, ZNF638, HEMK2, C8orf44, ZNF83, PAXBP1, ZNF283, RABL2B, POLG2, ZNF429, MPHOSPH8, ANKRD49, ZNF182, TTC14, THAP9, SPEF2, CSAD, SENP7, IFT172, ZNF84, ORC4, WDR27

Transcription factor: ZNF493 (zinc finger protein 493)
